# ndufa5

Organism: Homo sapiens
Source: Harmonizome dataset GeneRIF Biological Term Annotations
Set type: biological term
Association: gene-biological term associations from literature-supported statements describing functions of genes
Measurement: association by literature curation

NADH dehydrogenase (ubiquinone) 1 alpha subcomplex, 5. This nuclear gene encodes a conserved protein that comprises the B13 subunit of complex I of the mitochondrial respiratory chain. The encoded protein localizes to the inner mitochondrial membrane, where it is thought to aid in the transfer of electrons from NADH to ubiquinone. Alternative splicing results in multiple transcript variants. There are numerous pseudogenes of this gene on chromosomes 1, 3, 6, 8, 9, 11, 12, and 16. [provided by RefSeq, Apr 2014] (NCBI Entrez Gene Database, 4698)

Genes (3):
NDUFA3, NDUFA12, NDUFA5
